# MBD4 (methyl-CpG binding domain 4, DNA glycosylase)

Organism: Homo sapiens
Source: TransmiR v3, ChIP-seq

Level 1: binding at a predicted promoter (34):
- hsa-mir-5571
- hsa-mir-130b
- hsa-mir-29c
- hsa-mir-7-3
- hsa-mir-2276
- hsa-mir-3156-3
- hsa-mir-4671
- hsa-mir-2682
- hsa-mir-12136
- hsa-mir-8089
- hsa-mir-1302-1
- hsa-mir-7978
- hsa-mir-615
- hsa-mir-626
- hsa-mir-5700
- hsa-mir-5093
- hsa-mir-7154
- hsa-mir-5590
- hsa-mir-4796
- hsa-mir-3921
- hsa-mir-548ax
- hsa-mir-508
- hsa-mir-4520-1
- hsa-mir-934
- hsa-mir-8065
- hsa-mir-301b
- hsa-mir-8083
- hsa-mir-568
- hsa-mir-137
- hsa-mir-10522
- hsa-mir-4503
- hsa-mir-3185
- hsa-mir-29b-2
- hsa-mir-3926-1

Level 2: binding at a promoter supported by high-throughput data (6):
- hsa-mir-196a-1
- hsa-mir-105-1
- hsa-mir-105-2
- hsa-mir-4461
- hsa-mir-4485
- hsa-mir-767
